Organism: Homo sapiens
Source: GenCC gene-disease validity submissions

Genes (1):
- NUP93 (nucleoporin 93): moderate (autosomal recessive, Ambry Genetics); definitive (autosomal recessive, ClinGen) PMID:9348540 PMID:26878725; strong (autosomal recessive, Labcorp Genetics (formerly Invitae)) PMID:250624 PMID:251434; strong (autosomal recessive, Laboratory for Molecular Medicine); 1 more

Disease: nephrotic syndrome, type 12
Identifier: MONDO:0014817
